# transmitter-gated monoatomic ion channel activity

Organism: Mus musculus
Source: Gene Ontology annotations
Aspect: molecular function
Evidence codes: IEA electronic annotation; ISO sequence orthology

Enables the transmembrane transfer of an ion by a channel that opens when a specific neurotransmitter has been bound by the channel complex or one of its constituent parts.

Genes annotated directly (3):
- Grin1 (glutamate receptor, ionotropic, NMDA1 (zeta 1)): enables, ISO
- Grin3a (glutamate receptor ionotropic, NMDA3A): enables, ISO; IEA
- Grin3b (glutamate receptor, ionotropic, NMDA3B): enables, ISO

Genes annotated directly: enables, IEA (5):
Gabre, Glra1, Glra2, Glra3, Glra4

Further genes annotated to more specific terms (52):
- Grik1 (glutamate receptor, ionotropic, kainate 1)
- Gabrg3 (gamma-aminobutyric acid type A receptor, subunit gamma 3)
- Gabrp (gamma-aminobutyric acid type A receptor subunit pi)
- Gabra3 (gamma-aminobutyric acid type A receptor subunit alpha 3)
- Grik2 (glutamate receptor, ionotropic, kainate 2 (beta 2))
- Chrna9 (cholinergic receptor, nicotinic, alpha polypeptide 9)
- Gabra1 (gamma-aminobutyric acid type A receptor subunit alpha 1)
- Chrnb2 (cholinergic receptor nicotinic beta 2 subunit)
- Chrnb4 (cholinergic receptor, nicotinic, beta polypeptide 4)
- Grin2a (glutamate receptor, ionotropic, NMDA2A (epsilon 1))
- Gabra6 (gamma-aminobutyric acid type A receptor subunit alpha 6)
- Grid2 (glutamate receptor, ionotropic, delta 2)
- Gria1 (glutamate receptor, ionotropic, AMPA1 (alpha 1))
- Gabra5 (gamma-aminobutyric acid type A receptor subunit alpha 5)
- Grin2d (glutamate receptor, ionotropic, NMDA2D (epsilon 4))
- Gabra2 (gamma-aminobutyric acid type A receptor subunit alpha 2)
- Gabrq (gamma-aminobutyric acid type A receptor subunit theta)
- Gria4 (glutamate receptor, ionotropic, AMPA4 (alpha 4))
- Chrna10 (cholinergic receptor, nicotinic, alpha polypeptide 10)
- Gabrr3 (gamma-aminobutyric acid type A receptor subunit rho 3)
- Gabrg2 (gamma-aminobutyric acid type A receptor, subunit gamma 2)
- Chrnd (cholinergic receptor, nicotinic, delta polypeptide)
- Chrna3 (cholinergic receptor, nicotinic, alpha polypeptide 3)
- Chrna2 (cholinergic receptor nicotinic alpha 2 subunit)
- Gabrb2 (gamma-aminobutyric acid type A receptor subunit beta 2)
- Chrna5 (cholinergic receptor, nicotinic, alpha polypeptide 5)
- Chrnb3 (cholinergic receptor, nicotinic, beta polypeptide 3)
- Gria3 (glutamate receptor, ionotropic, AMPA3 (alpha 3))
- Gabrr1 (gamma-aminobutyric acid type A receptor subunit rho 1)
- Chrng (cholinergic receptor, nicotinic, gamma polypeptide)
- Chrna7 (cholinergic receptor, nicotinic, alpha polypeptide 7)
- Grik3 (glutamate receptor, ionotropic, kainate 3)
- Glrb (glycine receptor, beta subunit)
- Grik5 (glutamate receptor, ionotropic, kainate 5 (gamma 2))
- Grid1 (glutamate receptor, ionotropic, delta 1)
- Htr3b (5-hydroxytryptamine (serotonin) receptor 3B)
- Gabrr2 (gamma-aminobutyric acid type A receptor subunit rho 2)
- Gabrg1 (gamma-aminobutyric acid type A receptor subunit gamma 1)
- Chrnb1 (cholinergic receptor nicotinic beta 1 subunit)
- Gabrb1 (gamma-aminobutyric acid type A receptor subunit beta 1)
- Chrna4 (cholinergic receptor, nicotinic, alpha polypeptide 4)
- Grin2c (glutamate receptor, ionotropic, NMDA2C (epsilon 3))
- Gabrb3 (GABRB3, gamma-aminobutyric acid type A receptor subunit beta 3)
- Grin2b (glutamate receptor, ionotropic, NMDA2B (epsilon 2))
- Chrne (cholinergic receptor, nicotinic, epsilon polypeptide)
- Gabrd (gamma-aminobutyric acid (GABA) A receptor, subunit delta)
- Chrna6 (cholinergic receptor, nicotinic, alpha polypeptide 6)
- Htr3a (5-hydroxytryptamine (serotonin) receptor 3A)
- Gabra4 (gamma-aminobutyric acid type A receptor subunit alpha 4)
- Gria2 (glutamate receptor, ionotropic, AMPA2 (alpha 2))
- Chrna1 (cholinergic receptor nicotinic alpha 1 subunit)
- Grik4 (glutamate receptor, ionotropic, kainate 4)

Identifier: GO:0022824
Parent terms: is a extracellular ligand-gated monoatomic ion channel activity; is a transmitter-gated channel activity
Child terms with annotated genes: glutamate-gated receptor activity (18); serotonin-gated monoatomic cation channel activity (2); GABA-gated chloride ion channel activity (17); glycine-gated chloride ion channel activity (2); transmitter-gated monoatomic ion channel activity involved in regulation of postsynaptic membrane potential (52)
